Mesenchymal stem cell, Tooth
Homo sapiens, CellMarker 2.0

Cell Ontology: CL:0000134
Papers: Proliferative activity of cells from remaining dental pulp in response to treatment with dental materials. Australian dental journal 2010 (PMID 20415916) | In vitro and in vivo characteristics of stem cells derived from the periodontal ligament of human deciduous and permanent teeth. Tissue engineering. Part A 2012 (PMID 22571499) | Comparative analysis of mesenchymal stem cell surface marker expression for human dental mesenchymal stem cells. Regenerative medicine 2013 (PMID 23826699) | Comparative characterization of STRO-1(neg)/CD146(pos) and STRO-1(pos)/CD146(pos) apical papilla stem cells enriched with flow cytometry. Archives of oral biology 2013 (PMID 23871383)
Tissue: Tooth
Condition: normal

Marker genes (10):
- ALCAM (activated leukocyte cell adhesion molecule): reported as CD166; experiment (PMID 20415916)
- CD34 (CD34 molecule): experiment (PMID 23826699, 23871383)
- MCAM (melanoma cell adhesion molecule): reported as CD146; experiment (PMID 22571499, 23826699, 23871383)
- ITGA6 (integrin subunit alpha 6): reported as CD49f; experiment (PMID 23871383)
- STRO-1: experiment (PMID 22571499, 23826699, 23871383)
- TFRC (transferrin receptor): reported as CD71; experiment (PMID 23826699)
- THY1 (Thy-1 cell surface antigen): reported as CD90; experiment (PMID 22571499, 23826699, 23871383)
- CD24 (CD24 molecule): experiment (PMID 23871383)
- CD81 (CD81 molecule): experiment (PMID 23871383)
- ENG (endoglin): experiment (PMID 20415916, 22571499, 23871383)
